POU3F1 (POU class 3 homeobox 1)
Homo sapiens, ChEA3 tissue library, muscle

Content: genes co-expressed with the factor in samples of this tissue

Co-expressed genes (300):
MSGN1, PRSS57, RETN, RP1-261G23.4, TRGV10, LONRF2P2, RP11-589N15.1, RP11-347H15.2, RP11-318A15.7, TMCC1P1, RP11-342F17.2, VN2R19P, PCMTD1P7, MARK3P3, RP11-511I11.1, OR7E148P, EXOC5P1, HBZ, AC006427.2, DNAJB5P1, CR1L, XXBAC-BPG248L24.12, RP11-1K3.1, RP5-874C20.8, RP5-1132H15.3,
GSTA9P, F9, RP11-259P6.3, H2BP2, AL358852.1, CTD-2213F21.1, SDR16C5, AC010522.1, C2CD4B, FRMPD2B, HPCA, CAPSL, CHST8, FRMD7, AD000671.6, PMS2P2, SEPTIN7P3, RP11-567M21.3, RP5-875O13.7, FDXACB1, P2RY12, SCGN, CYP2D7, RP11-475E11.9, ADGRE3,
SMIM21, FOXD4L1, RPS3P7, RFESD, CD80, C9, CTD-2349B8.1, CCDC134, P2RY13, AC003002.4, C19orf81, SFTPA1, C19orf44, KLHL35, ZSCAN23, IL23A, C8orf44-SGK3, RP11-729L2.2, EPHX3, HOXA10-HOXA9, AC018755.18, RP11-490K7.4, GFRAL, GYPB, CCDC142,
SLC16A14, CYP2C8, BOLA1, RP1-169K13.3, KDM4D, UBTFL11, THAP12P7, AGAP14P, TEFM, RBM14-RBM4, ZIC4, KCNJ1, ADGRF3, RP11-301M17.1, NPM1P14, IP6K2, RBAK-RBAKDN, CDPF1, PANO1, PMS2P7, ZNF628, CTD-2554C21.1, ARHGAP11B, MRPL55, ZNF474,
ZBED8L, WRAP53, CATIP, RP11-74C1.2, RP11-1305N21.3, QRICH1, GDF9, RP11-744K17.8, H1-12P, H4C9, TRMT10A, TEX22, ZNF696, DNAJC17, ABCB5, CYB5D2, SNHG33, SCUBE2, CCNB3, S100A12, SMG8, DNAI7, TUBA5P, AHSP, RYKP1,
FUT2BP, SOX3, HPGDS, AC008686.1, PCDHB4, CCDC188, H2BC6, ATRIP, DBP, ZSCAN5A, TRO, SEMA4A, NCF1B, RP11-174O3.3, LNP1, RP11-834C11.7, RP11-342F17.1, NEK8, AC104389.1, H2AC25, MTCO1P11, TEX56P, SLU7, ZNRD2, WBP1,
DKC1, BPIFB1, SLC9B1, SYS1-DBNDD2, NOP58, DSCAML1, CTD-3105H18.16, RANBP1, MAGED4, GRM3, RBMX, MAGIX, HES7, SLC27A2, CEP170P1, CETN3, ANKRD34A, UBAP2, SYCP3, TUBBP1, RPS3AP12, RTL1, C10orf55, CEP83, ZC3H11B,
ZNF317, B9D1, RP11-488L18.4, AC007906.1, TTPA, RP11-724O16.1, UST, VSIG8, GYPA, HBE1, HES1, AC003002.6, MTERF2, SEPTIN7P9, AKAP3, ODAD4, DNASE1L2, ZNF2, HSD17B7P2, INSM2, MAB21L1, CCAR1, RP11-701H24.9, CTC1, PGAM1P5,
SUGP1, CCDC28A-AS1, H3C6, PPP1R16B, ZNF566, NEMP2, METTL14, CACYBPP2, ZBED8, CCRL2, PSG11, CCNK, RPL21, C12orf57, H2AC12, HEMGN, SMIM11B, NPHP3-ACAD11, AP4S1, TMEM107, MFSD8, CCR10, GPR156, AGTR2, H2BC15,
GNL3, NOP56, LRRIQ3, TTC33, RAB4B-EGLN2, RDH5, USP43, DDX39B, LRRC37A9P, RP11-43P5.1, TRAF2, DPY19L2P3, H2BC18, GBP1P1, ELMO3, SOWAHA, TRAIP, H2BC7, CSKMT, LBX2, CH507-9B2.1, PAQR5, GSTCD, OR7E13P, H4C16,
CFAP20, VCPKMT, RP11-613M10.9, ARHGAP19-SLIT1, CHRNE, BRD2, ACTRT3, LRRC36, CTD-3092A11.1, TAF10, NUDT4B, NUDT4P2, TMC5, STEEP1, CDC5L, RPL14P1, MTRNR2L3, BEGAIN, PRCC, TMEM156, DUSP15, VAV3, BLTP3A, RPP30, SOX9,
USF1, FAM180B, CCDC61, C16orf54, SCNN1G, CPA5, TRIM62, METTL1, CLDND2, POP4, DLX6, IWS1, WDR74, RP11-54D18.2, RPL7P6, ARHGEF40, TRGV9, AKNAD1, PHB2, CTD-2245F17.3, PSPH, SKIDA1, SCAND3, COL6A4P2, TMEM79
